Organism: Homo sapiens
Source: Harmonizome dataset CTD Gene-Disease Associations
Set type: disease
Association: gene-disease associations by manual literature curation
Measurement: association by literature curation

Genes (12):
CHRNA4, SLC6A3, GABBR2, BDNF, CHRNB3, EGLN2, CYP2B6, CYP2A6, CHRNA3, CHRNA6, CHRNA5, HINT1

Gene set: TOBACCO ADDICTION, SUSCEPTIBILITY TO
Link: http://ctdbase.org/detail.go?type=disease&acc=OMIM:188890
